# LHX5 (LIM homeobox 5)

Organism: Homo sapiens
Source: ChEA3 tissue library, lung
Content: genes co-expressed with the factor in samples of this tissue

Co-expressed genes (300):
UFSP1 RARRES2P6 CCDC63 KREMEN2 KCNK15 BRME1 CALR3 WDR70 HAPLN2 H2AC10P RP11-96L14.8 AC002523.1 PCNAP4 DGAT2L7P AC145212.1 KRTAP10-8 CTD-3107M8.1 GEMIN2P1 AC009518.3 AF238380.8 IFNA12P RP5-1033H2.1 RP11-747H12.3 RP6-166C19.22 MTND5P40
OR5AL2P IGHVIII-20-2 GAPDH RP1-50A13.1 BSPH1 RFKP2 RAB28P4 DEFT1P OR4C12 AC104698.2 ARL2BPP1 RP11-5O23.1 RP11-321E2.12 RAD51AP1 RP1-196A12.1 SIGLEC31P TAAR5 IGHVII-74-1 RP11-212D3.2 RP11-810P12.6 RP11-1396O13.14 RP11-415H23.4 RP3-358H7.1 RP11-63K6.5 AC006070.12
RP11-312A15.1 RP11-49P4.7 ECM1P1 RPL7L1P8 CTD-2267D19.7 RP11-1109M24.12 OR10AE3P UGT2A3P7 BORCS8P1 RP11-524L6.4 RPSAP42 KRTAP10-1 ICE2P1 AC007559.1 SSR1P1 FAM204CP RPL22P18 RP11-758G22.1 RP3-477O4.5 PRDX2P2 EXOSC3 RP11-295P22.4 RP11-474G23.1 AC009518.2 GU182357.5
RP11-109G23.1 AC064853.3 ZNF725P RP11-748L13.7 RP11-467J12.2 RP11-669M2.2 H2AC11 CTB-60B18.22 TRIM64FP IGF2BP3 DEFA8P TENT5D TARDBPP1 RP11-96C23.12 H2BC13 H3C8 AC005307.3 KIF4B RP4-792G4.3 PRMT5P1 RPL23AP12 OR5BL1P OR8B9P BNIP3P30 MNAT1
MAP1LC3BP1 CT62 PRAMEF18 PITX3 RTEL1 TFAP2A TNP1 RP11-278J20.2 DHX37 EMG1 RP11-756P10.1 RPL26P20 UBE3AP2 ATXN7L2 RP11-795A2.3 ACAD9 MAGOHB CCND3P2 VSIG8 OSTCP6 METTL21C RP11-170L3.7 TRAIP ZNF33CP CDCA3
MRPS30 PKMYT1 TEKT4P2 UNCX HJURP RP11-109L13.5 ME2P1 NKX2-8 APOL5 GPHN OR10T2 OPN5 RRP7BP ABCC11 TFAP2C AC024082.3 RPS6KB2 UBE2C RP1-321E8.4 ZNRF2P3 CTD-2139B15.1 AC006486.9 H2BC7 DDX12P RP11-111F5.6
OR4A17P RPSAP13 GNPATP RP11-68D16.1 GBX2 DEFA4 RNGTT H2BC4 TMEM278 MECR AC018712.2 DEFA3 DNAAF19 ZNF786 PMS2 SLC45A1 PIP5K1A PHOSPHO2 CUBNP3 ADRA2C ANKRD63 AURKB RAD54L RFPL4AL1 RBM15
USP39 DEFA1B RRM2 AJM1 SLC9B1P3 AF131216.1 RP11-211N8.6 H2AC3P RCC1 RPSAP73 UBE2V2P3 DAMA-236L13.20 RMND1 RP1-315G1.1 RP11-101E5.2 CLPB ARL14 CFHR2 TCHH CTB-60B18.23 CIP2A ST7L ISL2 LRPPRC PEX14
C2CD4C NTAN1P3 RP11-428O23.1 RP11-206P5.1 PMS2P4 DEFA1 TAF13 CCDC137 RP5-862P8.3 KASH5 C9orf57 MAMSTR H2BC15 CRH RBM19 RFC3 TRMT11 AC006538.4 SRP54 WDR4 RP11-53M11.5 DAP3 VAX2 OR10AD1 MCIDAS
CTB-14A14.2 DIAPH3 RP11-706O15.8 BOLA2P1 FAAHP1 TULP3P1 IRF2BPL BANF2 NOTCH2P1 DDX27 RP11-1021N1.1 TRIM42 CKS1B OR2M1P THUMPD2 RP3-364H10.1 NDUFB8P1 SF3B4 H4C3 NAGS RP11-428P16.3 OIP5 BCL2L12 RFC5 ADGRF3
TROAP BNIP3P26 KLF2P3 OR4C50P CDC45 DCLRE1B GARIN5A UTP14A CHCHD6 PPIA FADD RPS27P22 RP11-498E11.2 CHTF18 MYBBP1A ZNF852 RP11-793H13.12 ZFP64 RNF31 CTTN PANK4 PHF20 PCSK4 RP1-169K13.3 PNPT1P2
FIGNL2 MYLKP1 EPN3 DNAJC11 RP11-211A18.2 TARS2 PIBF1 HOXC11 HOXC10 PRNT TIGAR SYCP2L CCDC142 HIGD2B GSC PSMC1P10 ID3 PPAN RP11-475E11.9 USP5 ZNF687 DDX31 SDHAF4 GPR19 RAD1
